Organism: Homo sapiens
Source: Harmonizome dataset GO Biological Process Annotations 2023
Set type: biological process
Association: gene-biological process associations from curated gene annotations
Measurement: association by literature curation

Genes (13):
ALDH1L2 H6PD DDR2 ALDH1L1 NNT RPE RBKS SHPK DERA PGLS PGD G6PD RPIA

Gene list: NADPH regeneration
A metabolic process that generates a pool of NADPH by the reduction of NADP+. (Gene Ontology, GO_0006740)
Link: http://amigo.geneontology.org/amigo/term/GO_0006740
